Disease: Wernicke-Korsakoff Syndrome
Species: Homo sapiens
Database: DisGeNET, all sources
UMLS: C0349464
Class: Mental or Behavioral Dysfunction

Score 0.3 or more (3):
- ADH1B (alcohol dehydrogenase 1B (class I), beta polypeptide)
- ALDH2 (aldehyde dehydrogenase 2 family member)
- DLST (dihydrolipoamide S-succinyltransferase)

Score below 0.1, mostly text-mined (5):
- TKT (transketolase)
- APOE (apolipoprotein E)
- JAK2 (Janus kinase 2)
- AKR1A1 (aldo-keto reductase family 1 member A1)
- SLC19A2 (solute carrier family 19 member 2)
